Disease: familial adenomatous polyposis 2
Species: Homo sapiens
Database: Alliance of Genome Resources disease annotations
Description: A familial adenomatous polyposis that has material basis in homozygous or compound heterozygous mutation in the MUTYH gene on chromosome 1p34.
Identifier: DOID:0080410
Synonyms: Colorectal Adenomatous Polyposis, Autosomal Recessive; FAP2; multiple colorectal adenomas, autosomal recessive; mutyh-associated polyposis; MUTYH-related attenuated familial adenomatous polyposis; MUTYH-related attenuated familial polyposis coli
Parent terms: is a familial adenomatous polyposis; is a autosomal recessive disease
Evidence codes: IAGP association of genotype and phenotype

Associated genes (1):
- MUTYH (mutY DNA glycosylase): implicated, IAGP
